pneumothorax
Rattus norvegicus, Alliance of Genome Resources disease annotations

A pleural disease that is characterized as an abnormal collection of air in the pleural space between the lung and the chest wall.

Identifier: DOID:1673
Synonyms: pressure pneumothorax; spontaneous pneumothorax; tension pneumothorax
Parent terms: is a pleural disease
Child terms with annotated genes: primary spontaneous pneumothorax (2)
Evidence codes: IEA electronic annotation

Associated genes (1):
- Hmox1 (heme oxygenase 1): marker via orthology, IEA based on HMOX1 (Hsa)

Further genes annotated to more specific terms (2):
Lbp, Flcn
